Prkag2
Mus musculus, miEAA, miRTarBase mature

microRNAs (4):
mmu-miR-495-3p, mmu-miR-34b-5p, mmu-miR-362-5p, mmu-miR-1192
